Gene set: Cluttering
Species: Homo sapiens
Database: Enrichr library Rare Diseases GeneRIF Gene Lists
Set type: genes associated with a disease
Resource: https://www.ncbi.nlm.nih.gov/gene/about-generif

Genes (162):
ACTB, AIFM1, ANK3, ANKRD11, AP4B1, AP4E1, AP4S1, APOE, APP, ARHGEF9, ASPM, ASTN2, ASXL3, AUTS2, AVPR1A, BDNF, BPTF, BRAF, BST1, C9orf72, CACNA1A, CAMTA1, CD38, CDK10, CDK5RAP2,
CDKL5, CHAMP1, CHRNA7, CLDN14, CNTNAP2, CSNK2A1, CYFIP1, CYP17A1, CYP19A1, CYP27A1, DEAF1, DHX30, DRD2, DRD4, DTNBP1, DYRK1A, EBF3, EGFR, EHMT1, EYA4, FBXO7, FOXG1, FOXP1, FOXP2, GABRG2,
GALK1, GALT, GAMT, GATA3, GATM, GBA1, GJB2, GNPTAB, GNPTG, GRIA4, GRID2, GRIN1, GRIN2A, GRIN2B, GRN, H2AC15, HEY2, HLA-DRB5, IGF1, IGF1R, IGF2R, IL1RAPL1, ILDR1, IQSEC2, ISG20,
JAG1, KANSL1, KAT6A, KCNA2, KCNQ4, KDM5C, KMT2B, MAN1B1, MAN2C1, MAPT, MBD5, MECP2, MED12, MED13L, MEF2C, MFSD2A, NAGPA, NALCN, NCAM2, NDUFAF6, NEFL, NGLY1, NR2F1, NR4A2, OPA1,
OSBPL2, OTOF, OXTR, PANK2, PGAP3, PIAS4, PLA2G6, PMP22, POGZ, PRRT2, PSEN1, PYROXD1, RAI1, ROBO2, SACS, SATB2, SCN3A, SETD2, SHANK3, SHBG, SLC12A2, SLC20A2, SLC22A2, SLC22A3, SLC25A32,
SLC25A46, SLC6A17, SLC6A4, SLC6A8, SLC9A6, SLI3, SPG11, SQSTM1, SRCAP, STAG2, STT3A, TBL1XR1, TBR1, TFG, THAP1, THOC2, THRA, TRAPPC9, TRIM32, TRIOBP, TRIP12, TRPS1, TSPYL2, TUBB3, UBE3A,
UBE3B, UPF3B, USF1, USH2A, VARS2, WDR26, WFS1, XPA, ZBTB18, ZDHHC9, ZNF277, ZNF711
